plasma lipoprotein particle assembly
Caenorhabditis elegans, Gene Ontology annotations

The non-covalent aggregation and arrangement of proteins and lipids to form a plasma lipoprotein particle.

Identifier: GO:0034377
Parent terms: is a protein-lipid complex assembly; is a plasma lipoprotein particle organization; part of regulation of plasma lipoprotein particle levels
Aspect: biological process
Evidence codes: IDA direct assay

Genes annotated directly (1):
- dsc-4 (Microsomal triglyceride transfer protein homolog): involved in, IDA PMID:17924655
